Disease: congenital bile acid synthesis defect 2
Species: Mus musculus
Database: Alliance of Genome Resources disease annotations
Description: A congenital bile acid synthesis defect characterized by rapid progession of severe cholestatic liver disease, decreased levels of chenodeoxycholic acid and cholic acid in the serum and urine, and malabsorption of fat and fat-soluble vitamins that has material basis in homozygous or compound heterozygous mutation in the AKR1D1 gene on chromosome 7q33.
Identifier: DOID:0111069
Synonyms: AKR1D1-RELATED CONDITION; AKR1D1-RELATED DISORDERS; Bile acid synthesis defect, congenital, 2; CBAS2; cholestasis with delta(4)-3-oxosteroid 5-beta-reductase deficiency; congenital bile acid synthesis defect type 2 (CBAS2)
Parent terms: is a congenital bile acid synthesis defect
Evidence codes: IEA electronic annotation

Associated genes (1):
- Akr1d1 (aldo-keto reductase family 1, member D1): implicated via orthology, IEA based on AKR1D1 (Hsa)
